vein endothelium
Mus musculus, Alliance of Genome Resources curated wild-type expression

Identifier: EMAPA:36288
Parent terms: is a venous system endothelium; part of vein tunica intima
Aspect: anatomical structure

Genes expressed here (6):
- Emcn (endomucin): (TS25, immunohistochemistry) PMID:33373688
- Eng (endoglin): (TS25, immunohistochemistry) PMID:33373688
- Nrp2 (neuropilin 2): (TS25, knock-in reporter) PMID:26319580
- Pecam1 (platelet/endothelial cell adhesion molecule 1): (TS25, immunohistochemistry) PMID:20525685
- Tek (TEK receptor tyrosine kinase): (TS28, RNA in situ) PMID:1630810
- Vwf (Von Willebrand factor): (TS28, immunohistochemistry) PMID:1630810
